microRNA set: negative regulation of mitochondrial fusion (GO:0010637)
Species: Homo sapiens
Database: miEAA, GO Annotations indirect mature

microRNAs (183):
hsa-miR-375-3p hsa-miR-4755-3p hsa-miR-6727-3p hsa-miR-1226-5p hsa-miR-875-3p hsa-miR-136-5p hsa-miR-9-5p hsa-miR-6763-5p hsa-miR-33b-3p hsa-miR-130b-5p hsa-miR-34a-5p hsa-let-7b-5p hsa-miR-3150a-3p hsa-miR-3158-5p hsa-miR-22-3p hsa-miR-7111-3p hsa-miR-26b-5p hsa-miR-1303 hsa-miR-1299 hsa-miR-656-3p hsa-miR-301a-5p hsa-miR-17-5p hsa-miR-4252 hsa-miR-27b-3p hsa-miR-6826-3p
hsa-miR-6781-3p hsa-miR-3658 hsa-miR-125a-5p hsa-miR-877-5p hsa-miR-302b-5p hsa-miR-483-5p hsa-miR-3144-5p hsa-miR-126-5p hsa-miR-1301-3p hsa-miR-19b-3p hsa-miR-6769b-3p hsa-miR-216b-3p hsa-miR-4510 hsa-miR-4256 hsa-miR-770-5p hsa-miR-6070 hsa-miR-181a-5p hsa-miR-6877-3p hsa-miR-181c-5p hsa-miR-642a-5p hsa-miR-2276-5p hsa-miR-6127 hsa-miR-335-5p hsa-miR-4750-3p hsa-miR-149-5p
hsa-miR-10a-5p hsa-miR-6857-5p hsa-miR-3126-5p hsa-miR-588 hsa-miR-17-3p hsa-miR-412-3p hsa-miR-3664-3p hsa-miR-320a-3p hsa-miR-4670-5p hsa-miR-6821-3p hsa-miR-16-5p hsa-miR-4804-3p hsa-miR-769-5p hsa-miR-93-5p hsa-miR-4705 hsa-miR-103a-3p hsa-miR-6834-5p hsa-miR-3152-5p hsa-miR-8055 hsa-miR-4738-3p hsa-miR-4652-5p hsa-miR-4723-3p hsa-miR-410-3p hsa-miR-3622a-3p hsa-miR-519e-3p
hsa-miR-6128 hsa-miR-1304-5p hsa-miR-4435 hsa-miR-4259 hsa-miR-6715b-3p hsa-miR-548s hsa-let-7c-5p hsa-miR-3074-5p hsa-miR-6875-5p hsa-miR-4312 hsa-miR-7-1-3p hsa-miR-1277-5p hsa-miR-302d-5p hsa-miR-361-5p hsa-miR-93-3p hsa-miR-501-5p hsa-miR-186-5p hsa-miR-29a-3p hsa-miR-597-3p hsa-miR-484 hsa-miR-6809-3p hsa-miR-15a-5p hsa-miR-423-5p hsa-miR-6747-3p hsa-miR-4446-5p
hsa-miR-6895-3p hsa-miR-27a-3p hsa-miR-2682-3p hsa-miR-4468 hsa-miR-181b-5p hsa-miR-125b-5p hsa-miR-6892-3p hsa-miR-3153 hsa-miR-627-5p hsa-miR-6836-3p hsa-miR-4722-3p hsa-miR-106b-5p hsa-miR-2110 hsa-miR-362-5p hsa-miR-4469 hsa-miR-5047 hsa-miR-3191-3p hsa-miR-6129 hsa-miR-544a hsa-miR-4733-5p hsa-miR-196a-5p hsa-miR-6819-3p hsa-miR-324-3p hsa-miR-125a-3p hsa-miR-1251-3p
hsa-miR-4775 hsa-miR-181d-5p hsa-miR-6856-3p hsa-miR-4725-5p hsa-miR-3183 hsa-miR-29c-3p hsa-miR-6733-5p hsa-miR-424-3p hsa-miR-590-3p hsa-miR-2117 hsa-miR-450a-2-3p hsa-miR-19a-3p hsa-miR-924 hsa-miR-5011-5p hsa-miR-4720-3p hsa-miR-6810-5p hsa-miR-218-5p hsa-miR-4753-3p hsa-miR-4701-5p hsa-miR-221-3p hsa-miR-30c-2-3p hsa-miR-4427 hsa-miR-6079 hsa-miR-542-5p hsa-miR-7-5p
hsa-miR-3613-3p hsa-miR-3185 hsa-miR-636 hsa-miR-152-5p hsa-miR-193b-5p hsa-miR-182-3p hsa-miR-3184-5p hsa-let-7a-5p hsa-miR-190a-3p hsa-miR-3679-3p hsa-miR-500b-5p hsa-miR-3622b-3p hsa-miR-4795-3p hsa-miR-6130 hsa-miR-200a-3p hsa-miR-301b-5p hsa-miR-515-3p hsa-miR-193b-3p hsa-miR-1227-3p hsa-miR-6734-5p hsa-miR-342-3p hsa-miR-6778-3p hsa-miR-3187-3p hsa-miR-6133 hsa-miR-210-3p
hsa-miR-335-3p hsa-miR-1915-5p hsa-miR-6739-5p hsa-miR-145-5p hsa-miR-6783-5p hsa-miR-6729-3p hsa-miR-660-5p hsa-miR-877-3p
